GO term: glycerophosphocholine phosphodiesterase activity
Species: Canis lupus familiaris
Database: Gene Ontology annotations
Description: Catalysis of the reaction: H2O + L-1-glycero-3-phosphocholine = glycerol-3-phosphate + choline.
Identifier: GO:0047389
Parent terms: is a phosphoric diester hydrolase activity
Aspect: molecular function
Evidence codes: IBA biological aspect of ancestor; IEA electronic annotation

Genes annotated directly (1):
- GPCPD1 (glycerophosphocholine phosphodiesterase 1): enables, IEA; IBA
